# resistance to chemicals: increased (gepinacin)

Organism: Saccharomyces cerevisiae S288C
Source: Saccharomyces Genome Database phenotype annotations

Genes whose perturbation gives this phenotype (2):
- EMP24 (Emp24p): null, classical genetics PMID:22724584
- GWT1 (glucosaminyl-phosphotidylinositol O-acyltransferase): overexpression, classical genetics PMID:22724584

Parent terms: is a resistance to chemicals: increased
